Organism: Caenorhabditis elegans
Source: WormEnrichr library Coexpression Predicted GO Biological Process 2018
Set type: genes predicted for the term from their co-expression with genes already linked to it

Genes (160):
athp-2, gon-14, tim-1, drp-1, psme-4, ani-2, glp-1, hcp-1, pold-1, eel-1, ifet-1, F26F2.7, isw-1, trr-1, npp-14, hcf-1, ints-1, npp-21, ntl-2.2, let-99, cyp-31A3, ints-2, cas-2, coh-4, hcp-2,
uba-1, mus-101, mut-14, F25G6.9, czw-1, gla-3, rpn-2, mrp-4, npp-3, plk-2, cpg-1, mut-7, mes-4, fcd-2, par-3, icp-1, wrn-1, sqv-5, scc-1, vps-18, tra-2, ect-2, klp-19, apc-17, srgp-1,
rnp-8, snpc-1.2, ani-1, imb-2, xpf-1, aspm-1, eri-1, npp-10, tftc-3, htp-3, npp-9, smc-4, hira-1, sep-1, drh-3, apc-1, polq-1, gro-1, Y57A10A.31, zyg-9, dog-1, gcn-2, nos-3, nos-1, sin-3,
pole-1, ego-1, gex-3, cep-1, hrde-1, scc-2, rrf-3, M04F3.5, him-1, such-1, cpb-3, ubr-5, T12C9.7, nop-1, set-9, wago-4, lex-1, egg-4, mrp-7, met-2, usp28, atm-1, prg-1, nmy-2, immt-2,
zif-1, kin-18, gon-4, ZK973.1, him-17, rod-1, apr-1, ufd-3, puf-5, pash-1, gld-3, sinh-1, msh-6, gly-14, spd-5, imb-3, hcp-4, zwl-1, tat-3, sun-1, cye-1, K12D12.5, coh-3, tbc-2, egg-5,
rme-2, rad-50, puf-8, tbcd-1, ima-1, npp-6, parg-1, cku-70, natc-1, npp-15, par-4, mre-11, pgap-1, rga-3, orc-1, mel-28, cid-1, F52C6.3, msh-2, dna-2, wee-1.3, scc-3, msh-5, spd-2, plk-1,
rtel-1, T16G12.6, xpc-1, smgl-2, klp-18, rsa-2, ima-2, rcor-1, lin-5, tpp-2

Gene list: DNA damage checkpoint (GO:0000077)
